# GO0010035 response to inorganic substance

Organism: Mus musculus
Source: miEAA, miRWalk GO mature

microRNAs (4):
mmu-miR-362-5p, mmu-miR-132-3p, mmu-miR-7b-5p, mmu-miR-340-5p
